DNAJC9
Homo sapiens, miEAA, miRTarBase mature

microRNAs (19):
- hsa-miR-103a-3p
- hsa-miR-1229-3p
- hsa-miR-140-3p
- hsa-miR-15a-5p
- hsa-miR-15b-5p
- hsa-miR-16-5p
- hsa-miR-193b-3p
- hsa-miR-195-5p
- hsa-miR-2117
- hsa-miR-216b-5p
- hsa-miR-342-3p
- hsa-miR-3675-3p
- hsa-miR-4273
- hsa-miR-4677-5p
- hsa-miR-4719
- hsa-miR-615-3p
- hsa-miR-6715a-3p
- hsa-miR-6739-3p
- hsa-miR-7156-5p
